# odontoblast differentiation

Organism: Canis lupus familiaris
Source: Gene Ontology annotations
Aspect: biological process
Evidence codes: IBA biological aspect of ancestor; IEA electronic annotation; ISS sequence or structural similarity

The process in which a relatively unspecialized cell of neural crest origin acquires the specialized features of an odontoblast, a cell on the outer surface of the dental pulp whose biological function is the creation of dentin.

Genes annotated directly (3):
- DLX3 (distal-less homeobox 3): involved in, IEA
- TGFB1 (transforming growth factor beta 1): involved in, IEA; ISS
- DSPP (dentin sialophosphoprotein): involved in, IBA; IEA

Identifier: GO:0071895
Parent terms: is a neuroepithelial cell differentiation
